Relations of Homo sapiens MON1B in curated interaction databases, through Pathway Commons

MON1B interacts with CCL3 (BioGRID) [PMID 33961781]; CCZ1 (IntAct/BioGRID) [PMID 33144569, 35271311]; CCZ1B (BioGRID) [PMID 35271311]; CDC42EP3 (BioGRID) [PMID 33961781]; FYCO1 (IntAct/BioGRID) [PMID 20562859]; HNF1A (BIND) [PMID 14988562]; HNF4A (BIND) [PMID 14988562]; KIF16B (IntAct/BioGRID) [PMID 28514442, 33961781]; LANCL2 (BioGRID) [PMID 22939629]; MON1A (IntAct) [PMID 20434987]; ONECUT1 (BIND) [PMID 14988562]; PLAAT4 (BioGRID) [PMID 33961781]; PRKN (BioGRID) [PMID 35256949]; RAB7A (IntAct/BioGRID) [PMID 29360040, 33144569]; RABGEF1 (BioGRID) [PMID 20434987]; RIGI (BioGRID) [PMID 32513696]; RMC1 (IntAct/BioGRID) [PMID 33144569]; RNF181 (BioGRID) [PMID 33961781]; STRIP2 (BioGRID) [PMID 33961781]; VPS11 (IntAct/BioGRID) [PMID 20434987]; VPS16 (IntAct/BioGRID) [PMID 20434987]; VPS18 (IntAct/BioGRID) [PMID 20434987]; VPS33A (IntAct/BioGRID) [PMID 20434987]; VPS41 (IntAct/BioGRID) [PMID 20434987]; YTHDC1 (BioGRID) [PMID 34048709].
MON1B is in a complex with CCZ1 (IntAct) [PMID 14681455, 33144569]; CCZ1B (IntAct) [PMID 14681455, 33144569]; RMC1 (IntAct) [PMID 14681455, 33144569].